Organism: Bos taurus
Source: Gene Ontology annotations
Aspect: biological process
Evidence codes: IDA direct assay

Genes annotated directly (1):
- GH1 (growth hormone 1): involved in, IDA (happens during lactation) PMID:21862090

GO term: positive regulation of aldosterone secretion
Any process that activates or increases the frequency, rate or extent of aldosterone secretion.
Identifier: GO:2000860
Parent terms: is a positive regulation of mineralocorticoid secretion; is a regulation of aldosterone secretion
Regulates: positively regulates aldosterone secretion
